# non-Langerhans-cell histiocytosis

Organism: Mus musculus
Source: Alliance of Genome Resources disease annotations
Evidence codes: IEA electronic annotation

A histiocytosis that is characterized by the accumulation of histiocytes that do not meet the phenotypic criteria for the diagnosis of Langerhans cells.

Associated genes (2):
- Prf1 (perforin 1 (pore forming protein)): implicated via orthology, IEA based on PRF1 (Hsa)
- Rab27a (RAB27A, member RAS oncogene family): implicated via orthology, IEA based on RAB27A (Hsa)

Further genes annotated to more specific terms (18):
- Il18 (interleukin 18)
- Mlph (melanophilin)
- Rc3h1 (RING CCCH (C3H) domains 1)
- Apoe (apolipoprotein E)
- Stx11 (syntaxin 11)
- Myo5a (myosin VA)
- fm (foam cell reticulosis)
- Npc1l1 (NPC1 like intracellular cholesterol transporter 1)
- Npc2 (NPC intracellular cholesterol transporter 2)
- Smpd1 (sphingomyelin phosphodiesterase 1, acid lysosomal)
- Stxbp2 (syntaxin binding protein 2)
- Myo5c (myosin VC)
- Elp1 (elongator complex protein 1)
- Myo5b (myosin VB)
- Cd163 (CD163 antigen)
- Unc13d (unc-13 homolog D)
- Slc29a3 (solute carrier family 29 (nucleoside transporters), member 3)
- Npc1 (NPC intracellular cholesterol transporter 1)

Identifier: DOID:4330
Synonyms: Xanthoma Disseminatum
Parent terms: is a histiocytosis
Child terms with annotated genes: hemophagocytic lymphohistiocytosis (13); Niemann-Pick disease (5); sea-blue histiocytosis (1); Sinus Histiocytosis (1)
